PMC8046804-41467 2021 22478 MOESM11 ESM.xlsx-Del AA-TCGA-Unnamed 37 TEAD1
Homo sapiens, Enrichr library Rummagene transcription factors

Study: PMC8046804
Set type: gene sets mined from supplementary tables of open-access papers
Resource: https://rummagene.com/

Genes (145):
- EVL (Enah/Vasp-like)
- ZC3H14 (zinc finger CCCH-type containing 14)
- AKT1 (AKT serine/threonine kinase 1)
- FOXN3 (forkhead box N3)
- ADSS1 (adenylosuccinate synthase 1)
- FLRT2 (fibronectin leucine rich transmembrane protein 2)
- BEGAIN (brain enriched guanylate kinase associated)
- EIF5 (eukaryotic translation initiation factor 5)
- SERPINA9 (serpin family A member 9)
- TRAF3 (TNF receptor associated factor 3)
- DIO3 (iodothyronine deiodinase 3)
- SERPINA6 (serpin family A member 6)
- TTC8 (tetratricopeptide repeat domain 8)
- KLC1 (kinesin light chain 1)
- CDC42BPB (CDC42 binding protein kinase beta)
- IFI27 (interferon alpha inducible protein 27)
- TNFAIP2 (TNF alpha induced protein 2)
- CLMN (calmin)
- WDR25 (WD repeat domain 25)
- TEDC1 (tubulin epsilon and delta complex 1)
- BTBD7 (BTB domain containing 7)
- INF2 (inverted formin 2)
- TEX22 (testis expressed 22)
- GOLGA5 (golgin A5)
- TTC7B (tetratricopeptide repeat domain 7B)
- LYSET (lysosomal enzyme trafficking factor)
- GPR68 (G protein-coupled receptor 68)
- ASB2 (ankyrin repeat and SOCS box containing 2)
- ATXN3 (ataxin 3)
- SERPINA11 (serpin family A member 11)
- CRIP1 (cysteine rich protein 1)
- CINP (cyclin dependent kinase 2 interacting protein)
- COX8C (cytochrome c oxidase subunit 8C)
- CRIP2 (cysteine rich protein 2)
- EXOC3L4 (exocyst complex component 3 like 4)
- HSP90AA1 (heat shock protein 90 alpha family class A member 1)
- HHIPL1 (HHIP like 1)
- CALM1 (calmodulin 1)
- SERPINA1 (serpin family A member 1)
- ZNF839 (zinc finger protein 839)
- COA8 (cytochrome c oxidase assembly factor 8)
- YY1 (YY1 transcription factor)
- CCDC85C (coiled-coil domain containing 85C)
- XRCC3 (X-ray repair cross complementing 3)
- PPP2R5C (protein phosphatase 2 regulatory subunit B'gamma)
- GSKIP (GSK3B interacting protein)
- JAG2 (jagged canonical Notch ligand 2)
- RPS6KA5 (ribosomal protein S6 kinase A5)
- DEGS2 (delta 4-desaturase, sphingolipid 2)
- SERPINA10 (serpin family A member 10)
- FBLN5 (fibulin 5)
- CATSPERB (catsper channel auxiliary subunit beta)
- CLBA1 (clathrin binding box of aftiphilin containing 1)
- PACS2 (phosphofurin acidic cluster sorting protein 2)
- NUDT14 (nudix hydrolase 14)
- CHGA (chromogranin A)
- SERPINA5 (serpin family A member 5)
- SETD3 (SET domain containing 3, actin N3(tau)-histidine methyltransferase)
- SEL1L (SEL1L adaptor subunit of SYVN1 ubiquitin ligase)
- TDRD9 (tudor domain containing 9)
- KCNK13 (potassium two pore domain channel subfamily K member 13)
- GSC (goosecoid homeobox)
- ATG2B (autophagy related 2B)
- CDCA4 (cell division cycle associated 4)
- TCL1B (TCL1 family AKT coactivator B)
- LGMN (legumain)
- SERPINA3 (serpin family A member 3)
- OTUB2 (OTU deubiquitinase, ubiquitin aldehyde binding 2)
- SPATA7 (spermatogenesis associated 7)
- PPP4R3A (protein phosphatase 4 regulatory subunit 3A)
- EML1 (EMAP like 1)
- RTL1 (retrotransposon Gag like 1)
- DYNC1H1 (dynein cytoplasmic 1 heavy chain 1)
- ITPK1 (inositol-tetrakisphosphate 1-kinase)
- BRF1 (BRF1 general transcription factor IIIB subunit)
- ANKRD9 (ankyrin repeat domain 9)
- TMEM179 (transmembrane protein 179)
- KCNK10 (potassium two pore domain channel subfamily K member 10)
- TMEM121 (transmembrane protein 121)
- BAG5 (BAG cochaperone 5)
- MTA1 (metastasis associated 1)
- AMN (amnion associated transmembrane protein)
- DICER1 (dicer 1, ribonuclease III)
- UNC79 (unc-79 subunit of NALCN channel complex)
- PRIMA1 (proline rich membrane anchor 1)
- AK7 (adenylate kinase 7)
- PLD4 (phospholipase D family member 4)
- SLC25A29 (solute carrier family 25 member 29)
- DLK1 (delta like non-canonical Notch ligand 1)
- BTBD6 (BTB domain containing 6)
- WARS1 (tryptophanyl-tRNA synthetase 1)
- TC2N (tandem C2 domains, nuclear)
- RCOR1 (REST corepressor 1)
- CCNK (cyclin K)
- SERPINA12 (serpin family A member 12)
- PPP4R4 (protein phosphatase 4 regulatory subunit 4)
- SIVA1 (SIVA1 apoptosis inducing factor)
- EFCAB11 (EF-hand calcium binding domain 11)
- TECPR2 (tectonin beta-propeller repeat containing 2)
- GALC (galactosylceramidase)
- IFI27L2 (interferon alpha inducible protein 27 like 2)
- DDX24 (DEAD-box helicase 24)
- MARK3 (microtubule affinity regulating kinase 3)
- FAM181A (family with sequence similarity 181 member A)
- PTPN21 (protein tyrosine phosphatase non-receptor type 21)
- VRK1 (VRK serine/threonine kinase 1)
- ASPG (asparaginase)
- SYNE3 (spectrin repeat containing nuclear envelope family member 3)
- CKB (creatine kinase B)
- CPSF2 (cleavage and polyadenylation specific factor 2)
- HSP90AA4P (heat shock protein 90 alpha family class A member 4, pseudogene)
- SLC24A4 (solute carrier family 24 member 4)
- GON7 (GON7 subunit of KEOPS complex)
- BDKRB2 (bradykinin receptor B2)
- ZBTB42 (zinc finger and BTB domain containing 42)
- DGLUCY (D-glutamate cyclase)
- NDUFB1 (NADH:ubiquinone oxidoreductase subunit B1)
- WDR20 (WD repeat domain 20)
- IFI27L1 (interferon alpha inducible protein 27 like 1)
- GPR65 (G protein-coupled receptor 65)
- GPR132 (G protein-coupled receptor 132)
- PPP1R13B (protein phosphatase 1 regulatory subunit 13B)
- PSMC1 (proteasome 26S subunit, ATPase 1)
- ATP5MJ (ATP synthase membrane subunit j)
- PAPOLA (poly(A) polymerase alpha)
- MOAP1 (modulator of apoptosis 1)
- BDKRB1 (bradykinin receptor B1)
- AHNAK2 (AHNAK nucleoprotein 2)
- MOK (MOK protein kinase)
- KIF26A (kinesin family member 26A)
- TDP1 (tyrosyl-DNA phosphodiesterase 1)
- CYP46A1 (cytochrome P450 family 46 subfamily A member 1)
- CEP170B (centrosomal protein 170B)
- TRIP11 (thyroid hormone receptor interactor 11)
- RIN3 (Ras and Rab interactor 3)
- SLC25A47 (solute carrier family 25 member 47)
- BCL11B (BCL11 transcription factor B)
- CCDC88C (coiled-coil and HOOK domain protein 88C)
- EML5 (EMAP like 5)
- UBR7 (ubiquitin protein ligase E3 component n-recognin 7)
- NRDE2 (NRDE-2, necessary for RNA interference, domain containing)
- TRMT61A (tRNA methyltransferase 61A)
- GLRX5 (glutaredoxin 5)
- ZFYVE21 (zinc finger FYVE-type containing 21)
- TCL1A (TCL1 family AKT coactivator A)
